Organism: Caenorhabditis elegans
Source: WormEnrichr library RNAi Phenotypes WormBase 2018
Set type: genes associated with a phenotype

Genes (89):
- adk-1 (Adenosine kinase)
- ahcy-1 (Adenosylhomocysteinase)
- arf-5 (ADP-ribosylation factor)
- asns-1 (Asparagine synthetase)
- bed-1 (BED-type domain-containing protein)
- C49A1.1 (uncharacterized protein)
- copa-1 (Coatomer subunit alpha)
- copb-1 (Coatomer subunit beta)
- copb-2 (putative coatomer subunit beta')
- copg-1 (Coatomer subunit gamma;putative coatomer subunit gamma)
- copz-1 (putative coatomer subunit zeta)
- cytb-5.1 (Cytochrome b5)
- czw-1 (Centromere/kinetochore protein zw10 homolog)
- eas-1 (putative Golgi transport protein 1)
- egas-3 (EGF-like domain-containing protein)
- egl-15 (Myoblast growth factor receptor egl-15;receptor protein-tyrosine kinase)
- epg-3 (Ectopic P granules protein 3;Transmembrane protein 49)
- F56A8.5 (F-box domain-containing protein)
- gbf-1 (Golgi-specific brefeldin A-resistance guanine nucleotide exchange factor 1 homolog)
- his-1 (Histone H4)
- his-10 (Histone H4)
- his-14 (Histone H4)
- his-18 (Histone H4)
- his-31 (Histone H4)
- his-38 (Histone H4)
- his-46 (Histone H4)
- his-5 (Histone H4)
- his-50 (Histone H4)
- his-56 (Histone H4)
- his-60 (Histone H4)
- hpo-19 (NADH-cytochrome b5 reductase)
- hpo-8 (Very-long-chain (3R)-3-hydroxyacyl-CoA dehydratase hpo-8)
- hprt-1 (Hypoxanthine phosphoribosyltransferase)
- kin-2 (cAMP-dependent protein kinase regulatory subunit)
- let-268 (Procollagen-lysine,2-oxoglutarate 5-dioxygenase)
- let-60 (Ras protein let-60)
- lgc-54 (Ligand-Gated ion Channel)
- lin-65 (ML domain-containing protein;RING-type domain-containing protein;uncharacterized protein)
- lpin-1 (LNS2/PITP domain-containing protein)
- lrp-1 (Low-density lipoprotein receptor-related protein)
- lrp-2 (EGF-like domain-containing protein)
- mca-3 (Calcium-transporting ATPase)
- metr-1 (putative methionine synthase)
- misc-1 (Mitochondrial 2-oxoglutarate/malate carrier protein)
- mrpl-2 (Large ribosomal subunit protein uL2 C-terminal domain-containing protein;Ribosomal_L2_C domain-containing protein)
- npp-20 (Protein SEC13 homolog)
- npp-8 (Nucleoporin Nup133/Nup155-like C-terminal domain-containing protein;Nucleoporin Nup133/Nup155-like N-terminal domain-containing protein;Nucleoporin_N domain-containing protein)
- nsf-1 (Vesicle-fusing ATPase)
- paa-1 (putative serine/threonine-protein phosphatase PP2A regulatory subunit)
- pat-2 (Integrin alpha pat-2)
- pes-7 (Calponin-homology (CH) domain-containing protein)
- pmt-1 (Phosphoethanolamine N-methyltransferase 1)
- ptp-4A2 (TYR_PHOSPHATASE_2 domain-containing protein)
- R07H5.9 (Kinesin motor domain-containing protein)
- rab-10 (Ras-related protein Rab-10)
- rfgp-2 (ARF GTPase activating Protein)
- rpl-12 (Large ribosomal subunit protein uL11)
- sams-3 (putative S-adenosylmethionine synthase 3)
- sams-4 (putative S-adenosylmethionine synthase 4)
- sams-5 (putative S-adenosylmethionine synthase 5)
- sar-1 (Small COPII coat GTPase SAR1)
- sec-16A.2 (Protein transport protein sec16)
- sec-20 (Sec20 C-terminal domain-containing protein)
- sec-23 (Protein transport protein SEC23)
- sec-24.2 (uncharacterized protein)
- sem-5 (Sex muscle abnormal protein 5)
- sft-4 (Surfeit locus protein 4 homolog)
- smgl-1 (Neuroblastoma-amplified sequence)
- smgl-2 (ATP-dependent RNA helicase DHX34)
- snap-1 (Alpha-soluble NSF attachment protein;C2H2-type domain-containing protein)
- snr-1 (Small nuclear ribonucleoprotein Sm D3)
- snr-4 (putative small nuclear ribonucleoprotein Sm D2)
- snr-5 (putative small nuclear ribonucleoprotein F)
- snr-6 (putative small nuclear ribonucleoprotein E)
- sos-1 (Son of sevenless homolog)
- suco-1 (SUN domain-containing protein)
- syx-5 (Putative syntaxin-5)
- T05H4.4 (NADH-cytochrome b5 reductase)
- T19D2.3 (uncharacterized protein)
- T24B8.7 (UBA domain-containing protein)
- taf-5 (Transcription initiation factor TFIID subunit 5)
- uso-1 (Uso1_p115_head domain-containing protein)
- vab-10 (Calponin-homology (CH) domain-containing protein;GAR domain-containing protein;Microtubule-actin cross-linking factor 1;Nesprin-1;Spectrin beta chain)
- vps-20 (Charged multivesicular body protein 6)
- vps-37 (VPS37 C-terminal domain-containing protein)
- wah-1 (Pyr_redox_2 domain-containing protein)
- Y110A7A.7 (Fungal lipase-type domain-containing protein)
- Y49E10.21 (Conserved oligomeric Golgi complex subunit 7;RAD50-interacting protein 1)
- Y65B4A.2 (Peptidase C1A papain C-terminal domain-containing protein)

Gene set: cell secretion variant WBPhenotype:0000258
